microRNA set: CUAGGCU
Species: Homo sapiens
Database: miEAA, miRBase Seed family mature

microRNAs (1):
- hsa-miR-645
